Organism: Homo sapiens
Source: Probes & Drugs

Targets (4):
- ADRA1A (adrenoceptor alpha 1A): biochemical pActivity 7.24
- ADRA1B (adrenoceptor alpha 1B): biochemical pActivity 7.24
- ADRA1D (adrenoceptor alpha 1D): biochemical pActivity 7.24
- SLC6A4 (solute carrier family 6 member 4): biochemical pActivity 8.86

Compound: PD090148
